# ZFP14 (ZFP14 zinc finger protein)

Organism: Homo sapiens
Source: ChEA3 tissue library, cervix
Content: genes co-expressed with the factor in samples of this tissue

Co-expressed genes (300):
ZNF844, RPL21P135, CORIN, RBM22P2, FRMPD1, CDC20B, TRMT9B, NT5DC3, YWHAQP5, AC010287.1, C3orf62, SPATA17, FFAR2, NPFFR1, SCYL3, RASGRP3, TPH1, NANOG, CYP20A1, RP11-15G8.1, TBC1D7, FGD4, PDE6B, FBXO48, GPR82,
MANSC1, IZUMO2, DISP2, ETFBKMT, APOBEC3D, ZNF527, TRIM38, PLEKHA3, MRPS17P1, ZNF382, ARHGAP15, ZNF660, NAAA, HTR7P1, CABYR, RSPH10B2, FAM74A4, DNMT3A, EFCAB12, ZNF665, HIF3A, ZNF566, ZNF850, NMNAT1, EYA1,
SLC3A1, RPSAP48, CNOT2, C3orf70, KCNJ3, RPS6KA6, RNFT2, TMEM68, ALPK1, CRYZL1, EIF3EP2, ZNF568, SLC17A8, FLT3LG, RP11-38O23.4, MAN1C1, MYO9A, RASSF2, RRN3P3, WDR31, DAPK2, SLC25A21, MCF2L2, TNFSF13B, CCNB3P1,
RP11-44F14.1, MORN3, RPS18P12, DNAJC24, ACKR2, PTPN22, JMJD1C, FCRL2, PHACTR1, DOCK4, RP11-44M6.3, CD33, CSF2RA, MKRN9P, USP8, HEPACAM, SERF1A, VWA5B1, TTYH1, LRRC69, RP11-307A17.2, PCDHGA10, CYP4F8, HS3ST3B1, PCDHB11,
KCNJ15, TSPAN10, CYB5A, ZEB2, RIPOR2, CSMD1, RP11-339B9.1, P2RY13, PEAK3, BMPR1B, S1PR2, IGSF6, CRIPT, RP11-1348G14.1, SLC13A5, GVINP1, ENTPD1, TRIM13, DPY19L1P1, IL12RB1, HOOK3, TNFRSF9, ANKRD12, SAG, EFCAB11,
TTC32, BTBD9, WTAP, CLXN, RP1-182O16.1, ITGAX, CAMK2B, PDGFA, RPS27L, ZNF280B, ZNF708, ZBTB8A, RP11-259P15.1, OSBPL6, NOS1, AICDA, ZNF747, FCGR3B, DNAJC18, SGTB, RP11-217O12.1, CRPPA, ARID3A, SCAPER, CMB9-22P13.1,
RBPJ, ARHGEF26, RNF130, PCYT1B, USP4, LY96, LYST, PIK3C3, AL049794.1, STRC, VRK3, GRM6, CD47, RP11-177B4.1, PTPRE, GBP4, FCGR1BP, PLEK, ZNF44, RP11-566K19.12, DGKB, HLA-DQA1, RPL7P41, CTD-2245F17.3, ZNF414,
VMAC, ATG3, ST8SIA4, GPALPP1, BBIP1, PTGIR, RPL10P3, LCMT2, KLRB1, KIN, PRKN, DACT3, CD28, PRKCB, RP11-809N15.3, RSPH10B, KCNJ2, CATSPERG, DRAXIN, ARID4B, LRRC56, SPATA6L, RP11-354K4.1, CRTAM, IL2RG,
ARHGAP42P5, RSKR, CCL22, C16orf54, RP11-451G4.2, RP11-203F10.6, SLC29A4, CFAP68, CRB1, LRRC74B, FCER1G, MAFF, TAOK3, RP11-346I3.2, ZKSCAN3, LIN28A, IHO1, CWC25, XCL2, CCR1, FLT1, LILRA6, GPR85, TTC39B, RAD52,
PBOV1, ODCP, ZNG1C, TAGAP, NANOGNB, AP005901.1, RP11-731J8.1, MTND4P30, RP11-804M7.1, UPK1B, LRRK2, ZPR1, RP11-347C12.3, SAMD3, NEUROD1, TMEM50B, MRLN, CLEC7A, RPL7P6, CALCOCO2, CEP43, ZNF688, RASGEF1B, CDKAL1, ZNF493,
NFKBID, SDC3, CLEC4A, TMBIM4, MR1, SGSM1, NEK5, MARVELD2, CADM1, PODNL1, RP11-745O10.4, LRRC57, RBFOX3, RHOH, RP11-597G23.1, FPR3, CICP27, PNPLA8, DPPA4, SLC26A8, MARVELD3, SHOX, ZNG1B, IL5RA, TRIM22,
STAP2, SINHCAFP3, AC005480.1, RRN3P1, LY9, RP11-26H16.1, TFEC, CYP27C1, CTD-2287O16.1, GRM3, SLC35F1, ADA2, ARHGAP26, TBXAS1, RPS3AP49, RP11-113I24.1, P2RX4, USP15, KLHL6, FCAR, LYN, CHST5, RP11-522B15.1, AC010886.2, REXO1L1P
